# Increased Trophoblast Giant Cell Number MP:0009397

Organism: Mus musculus
Source: Enrichr library MGI Mammalian Phenotype Level 4 2024
Set type: genes associated with a phenotype
Resource: http://www.informatics.jax.org/

Genes (15):
- Bmp5 (bone morphogenetic protein 5)
- Dnmt3l (DNA methyltransferase 3-like)
- Dpm1 (dolichyl-phosphate mannosyltransferase subunit 1, catalytic)
- ERVFRD-1
- Fgfr2 (fibroblast growth factor receptor 2)
- Il11ra1 (interleukin 11 receptor subunit alpha 1)
- Itgb7 (integrin beta 7)
- Kdm6a (lysine (K)-specific demethylase 6A)
- Ncoa6 (nuclear receptor coactivator 6)
- Nodal (nodal growth differentiation factor)
- Plac1 (placental specific protein 1)
- Socs3 (suppressor of cytokine signaling 3)
- Sox2 (SRY (sex determining region Y)-box 2)
- THUMPD3-AS1
- Txnrd1 (thioredoxin reductase 1)
